Phenotype: decreased hydroxymethylbilane synthase level
Species: Mus musculus
Database: Mouse Genome Informatics, Mammalian Phenotype annotations of single-gene genotypes
Description: decreased level of the enzyme that catalyzes the head to tail condensation of four porphobilinogen molecules into the linear hydroxymethylbilane while releasing four ammonia molecules
Identifier: MP:0020284
Synonyms: decreased (4-(2-carboxyethyl)-3-(carboxymethyl)pyrrol-2-yl)methyltransferase (hydrolyzing) level; decreased (4-[2-carboxyethyl]-3-[carboxymethyl]pyrrol-2-yl)methyltransferase (hydrolysing) level; decreased HMB synthase level; decreased HMB-synthase level; decreased porphobilinogen ammonia-lyase (polymerizing) level; decreased porphobilinogen deaminase level
Parent terms: is a decreased enzyme/coenzyme level; is a abnormal hydroxymethylbilane synthase level

Genes whose perturbation gives this phenotype (1):
- Hmbs (hydroxymethylbilane synthase): Hmbs<tm1.1Rjde>/Hmbs<tm1.1Rjde> PMID:30615115
